Organism: Homo sapiens
Source: Enrichr library DisGeNET
Set type: genes associated with a disease
Resource: https://www.disgenet.org

Genes (187):
ABCA3, ABCG5, ABCG8, ACVRL1, ADCY6, ADRB2, AIFM1, ALDH7A1, ANG, APOB, ARRB2, ARX, ATRX, ATXN2, BMPER, BMPR2, BTNL2, C9orf72, CASR, CAV1, CCN2, CCNF, CCR6, CDC45, CDC6,
CDT1, CFAP410, CHAT, CHCHD10, CHMP2B, CHRND, CHRNE, CNTNAP1, COA5, COA7, COA8, COL2A1, COQ7, COX10, COX14, COX20, COX6B1, CPT2, CREBBP, CRLF1, CSF2RA, CSF2RB, CSPP1, CXCL8, DAO,
DCTN1, DMPK, DNAAF3, DNAH7, DNASE1L3, DPM1, DSC2, EDA, EFTUD2, EGFR, EGR2, EIF2AK4, ENG, EP300, EPHA4, ERBB4, ETFA, ETFB, ETFDH, F5, FAM20C, FASTKD2, FBP1, FEV, FGFR1,
FGFR2, FIG4, FLNC, FOXF1, FUS, GAA, GBA1, GLE1, GMNN, GPHN, GPT, GSTM1, GSTP1, HBB, HLA-DRB1, HLCS, HNRNPA1, HTR3B, IFT52, IL4R, INSRR, IRF5, ISCU, JPH2, KAT6A,
KCNJ6, LAMA3, LAMB3, LAMC2, LDLR, LDLRAP1, LGI4, LIFR, LRPAP1, LYRM4, MARS1, MATR3, MEGF10, MGME1, MMAA, MMAB, MMUT, MPZ, MRPL3, MT-TK, MT-TN, MT-TS1, MTHFR, MYBPC3, MYL2,
NAGS, NEFH, NEK1, NKX2-1, NPPB, OPTN, ORC1, ORC4, ORC6, OTX2, PCSK9, PET100, PFN1, PIGT, PMP22, POMC, PON1, PON2, PON3, PPARGC1A, PRPH, PRRX1, RNU4ATAC, RPS28, SAG,
SCN5A, SCO1, SCO2, SDCCAG8, SERPINA1, SFTPB, SFTPC, SIK1, SLC25A1, SLC35A1, SLC52A3, SLC6A4, SMPD1, SOD1, SOX9, SQSTM1, STAT5B, STT3B, TACO1, TAF15, TARDBP, TBK1, TGFB1, TREM2, TSC1,
TSC2, UBE3B, UBQLN2, UNC13A, USP9X, VAPB, VCL, VCP, VPS33A, WAS, WFDC1, WIPF1

Gene list: Dyspnea
